GO term: peptidylglycine monooxygenase activity
Species: Homo sapiens
Database: Gene Ontology annotations
Description: Catalysis of the reaction: peptidyl-glycine + ascorbate + O2 = peptidyl(2-hydroxyglycine) + dehydroascorbate + H2O.
Identifier: GO:0004504
Synonyms: peptidylglycine 2-hydroxylase activity
Parent terms: is a oxidoreductase activity, acting on paired donors, with incorporation or reduction of molecular oxygen, reduced ascorbate as one donor, and incorporation of one atom of oxygen
Aspect: molecular function
Evidence codes: IBA biological aspect of ancestor; IDA direct assay; IEA electronic annotation

Genes annotated directly (1):
- PAM (peptidylglycine alpha-amidating monooxygenase): enables, IDA (occurs in heart) PMID:12699694; IDA PMID:2357221; IEA; IBA
